Organism: Drosophila melanogaster
Source: Alliance of Genome Resources disease annotations
Evidence codes: IEA electronic annotation

Associated genes (1):
- Nckx30C (Nckx30C): implicated via orthology, IEA based on SLC24A1 (Hsa), Slc24a1 (Mmu)

Disease: congenital stationary night blindness 1D
A congenital stationary night blindness characterized by a Riggs type of electroretinogram (proportionally reduced a- and b-waves) that has material basis in homozygous or compound heterozygous mutation in the SLC24A1 gene on chromosome 15q22.
Identifier: DOID:0110868
Synonyms: congenital stationary night blindness 1D autosomal recessive; congenital stationary night blindness, type 1D; CSNB1D; SLC24A1-RELATED DISORDERS
Parent terms: is a congenital stationary night blindness; is a autosomal recessive disease
